EIF5A2 (Homo sapiens): relations recorded in curated interaction databases

EIF5A2 interacts with AGR2 (BioGRID) [PMID 30575818]; CCDC8 (BioGRID) [PMID 31343991]; CCNF (BioGRID) [PMID 33729478]; CDC23 (IntAct/BioGRID) [PMID 25416956]; CDK2 (BioGRID) [PMID 21319273]; CIAO2B (BioGRID) [PMID 23891004]; CLEC2B (BioGRID) [PMID 33961781]; CUL3 (IntAct/BioGRID) [PMID 21145461]; CUL4B (IntAct/BioGRID) [PMID 21145461]; CUL7 (BioGRID) [PMID 31343991]; CUL9 (BioGRID) [PMID 31343991]; DCC (IntAct/BioGRID) [PMID 20434207]; DHPS (IntAct/BioGRID) [PMID 16189514, 25416956, 32296183, 33961781]; DOHH (IntAct/BioGRID) [PMID 26186194, 28514442, 33961781]; EIF5A (BioGRID) [PMID 33961781]; EWSR1 (BioGRID) [PMID 24999758]; EZH2 (BioGRID) [PMID 36517590]; EZR (BioGRID) [PMID 26344197]; FBP1 (BioGRID) [PMID 32041737]; FBXW8 (BioGRID) [PMID 31343991]; FOLR1 (BioGRID) [PMID 34185411]; GAB2 (IntAct/BioGRID) [PMID 31980649]; GABARAPL1 (IntAct) [PMID 20562859]; GINS1 (BioGRID) [PMID 33961781]; GINS2 (BioGRID) [PMID 33961781].
EIF5A2 interacts with GINS4 (BioGRID) [PMID 33961781]; HERC3 (BioGRID) [PMID 35064108]; HEXIM1 (BioGRID) [PMID 29845934]; HIF1A (BioGRID) [PMID 24561231]; LOXL2 (BioGRID) [PMID 31409639]; MAP1LC3A (IntAct) [PMID 20562859]; METTL14 (BioGRID) [PMID 36597993]; MYC (BioGRID) [PMID 36424410]; MYCBP (BioGRID) [PMID 26344197]; NAB2 (BioGRID) [PMID 33961781]; NEK4 (IntAct/BioGRID) [PMID 25798074]; NFX1 (BioGRID) [PMID 31059266]; NIF3L1 (IntAct/BioGRID) [PMID 25416956]; OPTN (IntAct/BioGRID) [PMID 21903422]; PDCD2L (BioGRID) [PMID 33961781]; PIH1D1 (BioGRID) [PMID 28515276]; PIK3C2A (BioGRID) [PMID 33961781]; PPIB (BioGRID) [PMID 26344197]; PTBP2 (IntAct/BioGRID) [PMID 21988832]; RAB30 (IntAct/BioGRID) [PMID 21988832]; REL (IntAct/BioGRID) [PMID 25416956, 32296183]; SDCBP (IntAct/BioGRID) [PMID 25416956, 32296183]; ST14 (BioGRID) [PMID 33961781]; TAGLN2 (BioGRID) [PMID 26344197]; TFAP2B (BioGRID) [PMID 33961781].
EIF5A2 interacts with TRIM25 (IntAct) [PMID 22810585]; TRIM67 (BioGRID) [PMID 36215168]; VHL (BioGRID) [PMID 21942715].